Organism: Xenopus tropicalis
Source: Gene Ontology annotations
Aspect: biological process
Evidence codes: IEA electronic annotation

Genes annotated directly (1):
- gabra1 (gamma-aminobutyric acid (GABA) A receptor, alpha 1): acts upstream of or within, IEA

GO term: larval locomotory behavior
Locomotory behavior in a larval (immature) organism.
Identifier: GO:0008345
Synonyms: larval locomotory behaviour
Parent terms: is a locomotory behavior; is a larval behavior
